Organism: Homo sapiens
Source: DisGeNET, all sources
Class: Disease or Syndrome

Score 0.1 to 0.3 (1):
PLG

Score below 0.1, mostly text-mined (11):
- SOD1 (superoxide dismutase 1)
- CDR1 (cerebellar degeneration related 1)
- GLA (galactosidase alpha)
- IGFALS (insulin like growth factor binding protein acid labile subunit)
- IL2 (interleukin 2)
- IVD (isovaleryl-CoA dehydrogenase)
- MBL2 (mannose binding lectin 2)
- ABCB1 (ATP binding cassette subfamily B member 1)
- SLC5A2 (solute carrier family 5 member 2)
- TBC1D9 (TBC1 domain family member 9)
- MIR1976 (microRNA 1976)

Disease: Vaginitis
UMLS: C0042267
